GO term: tRNA splicing, via endonucleolytic cleavage and ligation
Species: Candida parapsilosis CDC317
Database: Gene Ontology annotations
Description: Splicing of tRNA substrates via recognition of the folded RNA structure that brings the 5' and 3' splice sites into proximity and cleavage of the RNA at both the 3' and 5' splice sites by an endonucleolytic mechanism, followed by ligation of the exons.
Identifier: GO:0006388
Parent terms: is a RNA splicing, via endonucleolytic cleavage and ligation; is a tRNA processing
Aspect: biological process
Evidence codes: IEA electronic annotation

Genes annotated directly (3):
- SEN15 (Sen15p): acts upstream of or within, IEA
- SEN2 (tRNA splicing endonuclease subunit): acts upstream of or within, IEA
- CPAR2_502270 (tRNA splicing endonuclease subunit): acts upstream of or within, IEA
